# Stat3 (signal transducer and activator of transcription 3) (part 1 of 5)

Organism: Mus musculus
Source: TFLink, small- and large-scale evidence

Targets (16031):
1110004F10Rik, 1500011B03Rik, 1600014C23Rik, 1700001K19Rik, 1700001O22Rik, 1700010I14Rik, 1700012A03Rik, 1700018F24Rik, 1700020A23Rik, 1700020L13Rik, 1700025B11Rik, 1700028J19Rik, 1700028K03Rik, 1700031F05Rik, 1700056E22Rik, 1700064H15Rik, 1700069L16Rik, 1700113H08Rik, 1700129C05Rik, 1810010H24Rik, 1810024B03Rik, 1810049J17Rik, 1810062G17Rik, 1810065E05Rik, 2010109A12Rik,
2010315B03Rik, 2200002D01Rik, 2200002J24Rik, 2210016L21Rik, 2210418O10Rik, 2310009B15Rik, 2310022A10Rik, 2310033P09Rik, 2310034G01Rik, 2310057M21Rik, 2310061I04Rik, 2310079G19Rik, 2410002F23Rik, 2510039O18Rik, 2610008E11Rik, 2610021A01Rik, 2610318N02Rik, 2700049A03Rik, 2810021J22Rik, 2810408A11Rik, 2900092C05Rik, 3100002H09Rik, 3110001I22Rik, 3110018I06Rik, 3110070M22Rik,
3110082J24Rik, 3300002I08Rik, 4833439L19Rik, 4921504E06Rik, 4921508M14Rik, 4930404H24Rik, 4930408O17Rik, 4930444P10Rik, 4930447A16Rik, 4930447C04Rik, 4930455H04Rik, 4930469K13Rik, 4930503B20Rik, 4930503L19Rik, 4930507D05Rik, 4930518I15Rik, 4930519G04Rik, 4930519P11Rik, 4930522L14Rik, 4930523C07Rik, 4930524J08Rik, 4930535I16Rik, 4930544D05Rik, 4930544G11Rik, 4930550C14Rik,
4930553M12Rik, 4930558K02Rik, 4930564D02Rik, 4930579F01Rik, 4930583I09Rik, 4931422A03Rik, 4931429L15Rik, 4933402J07Rik, 4933406P04Rik, 4933407L21Rik, 4933408J17Rik, 4933414I15Rik, 4933415A04Rik, 4933424G06Rik, 4933427D14Rik, 4933430I17Rik, 5430401F13Rik, 5530401A14Rik, 5730522E02Rik, 5730596B20Rik, 6030452D12Rik, 6330409D20Rik, 6430548M08Rik, 6430550D23Rik, 6820408C15Rik,
8030441M13Rik, 9030612E09Rik, 9130008F23Rik, 9130213A22Rik, 9130230L23Rik, 9230106D20Rik, 9230109A22Rik, 9230112D13Rik, 9330161L09Rik, 9330182O14Rik, 9430015G10Rik, 9430069I07Rik, 9430097D07Rik, 9530002B09Rik, 9530068E07Rik, 9630041A04Rik, 9830107B12Rik, 9930022D16Rik, 9930111J21Rik2, A130051J06Rik, A130057D12Rik, A1cf, A230072I06Rik, A2m, A2ml1,
A330017A19Rik, A330070K13Rik, A430033K04Rik, A4galt, A530064D06Rik, A530084C06Rik, A630001G21Rik, A630023A22Rik, A630073D07Rik, A630076J17Rik, A630095N17Rik, A730015C16Rik, A730061H03Rik, A730071L15Rik, A830005F24Rik, A930002H24Rik, A930003A15Rik, A930004D18Rik, A930033H14Rik, AA474408, AA986860, Aaas, Aacs, Aadac, Aadacl2,
Aadacl2fm2, Aadacl2fm3, Aadacl3, Aadat, Aagab, Aak1, Aamdc, Aamp, Aanat, Aar2, Aard, Aars1, Aars2, Aarsd1, Aasdh, Aasdhppt, Aass, Aatf, Aatk, AB124611, Abat, Abca1, Abca12, Abca13, Abca16,
Abca17, Abca2, Abca3, Abca4, Abca5, Abca6, Abca7, Abca8a, Abca8b, Abca9, Abcb10, Abcb1a, Abcb1b, Abcb4, Abcb6, Abcb7, Abcb8, Abcb9, Abcc1, Abcc10, Abcc12, Abcc2, Abcc3, Abcc4, Abcc5,
Abcc6, Abcd1, Abcd2, Abcd3, Abcd4, Abce1, Abcf1, Abcf2, Abcf3, Abcg1, Abcg2, Abcg3, Abcg4, Abcg5, Abcg8, Abhd10, Abhd11, Abhd12, Abhd12b, Abhd13, Abhd14a, Abhd14b, Abhd15, Abhd16a, Abhd16b,
Abhd17a, Abhd17b, Abhd17c, Abhd18, Abhd2, Abhd3, Abhd4, Abhd5, Abhd6, Abhd8, Abi1, Abi2, Abi3, Abi3bp, Abitram, Abl1, Abl2, Ablim1, Ablim2, Ablim3, Abr, Abracl, Abraxas1, Abraxas2, Abt1,
Abtb1, Abtb2, Abtb3, Acaa1a, Acaa1b, Acaa2, Acaca, Acacb, Acad10, Acad11, Acad12, Acad8, Acad9, Acadl, Acadm, Acads, Acadsb, Acadvl, Acan, Acap2, Acap3, Acat1, Acat2, Acat3, Acbd3,
Acbd4, Acbd5, Acbd6, Acbd7, Accs, Accsl, Acd, Ace, Acer1, Acer2, Acer3, Ache, Acin1, Ackr2, Ackr3, Ackr4, Acly, Acmsd, Acnat1, Aco1, Aco2, Acod1, Acot1, Acot11, Acot12,
Acot13, Acot2, Acot3, Acot4, Acot5, Acot7, Acot8, Acot9, Acox1, Acox2, Acox3, Acoxl, Acp1, Acp2, Acp3, Acp4, Acp5, Acp6, Acp7, Acsbg1, Acsf2, Acsf3, Acsl1, Acsl3, Acsl4,
Acsl5, Acsl6, Acsm1, Acsm2, Acsm3, Acsm5, Acss1, Acss2, Acta2, Actb, Actc1, Actg1, Actg2, Actl6a, Actl6b, Actl7b, Actl9, Actn1, Actn2, Actn3, Actn4, Actr10, Actr1a, Actr1b, Actr2,
Actr3, Actr3b, Actr5, Actr6, Actr8, Actrt3, Acvr1, Acvr1b, Acvr1c, Acvr2a, Acvr2b, Acvrl1, Acy1, Acy3, Acyp1, Ada, Adam10, Adam11, Adam12, Adam15, Adam17, Adam18, Adam19, Adam1b, Adam2,
Adam21, Adam22, Adam28, Adam29, Adam3, Adam32, Adam33, Adam7, Adam8, Adam9, Adamts1, Adamts10, Adamts12, Adamts14, Adamts15, Adamts17, Adamts18, Adamts2, Adamts20, Adamts3, Adamts4, Adamts5, Adamts6, Adamts7, Adamts8,
Adamts9, Adamtsl2, Adamtsl3, Adamtsl4, Adamtsl5, Adap1, Adap2, Adar, Adarb1, Adat1, Adat2, Adat3, Adck1, Adck2, Adck5, Adcy1, Adcy10, Adcy3, Adcy4, Adcy5, Adcy6, Adcy7, Adcy8, Adcy9, Adcyap1r1,
Add1, Add2, Add3, Adgb, Adgra1, Adgra2, Adgra3, Adgrb1, Adgrb2, Adgrb3, Adgrd1, Adgre1, Adgre4, Adgre5, Adgrf1, Adgrf2, Adgrf3, Adgrg1, Adgrg4, Adgrg5, Adgrg6, Adgrl1, Adgrl2, Adgrl3, Adgrl4,
Adgrv1, Adh1, Adh5, Adh6b, Adh7, Adhfe1, Adi1, Adig, Adipor1, Adipor2, Adk, Adm, Adm2, Adnp, Adnp2, Ado, Adora1, Adora2a, Adora2b, Adora3, Adpgk, Adprh, Adprhl1, Adprm, Adprs,
Adra1a, Adra1b, Adra1d, Adra2b, Adrb1, Adrb2, Adrb3, Adrm1, Adsl, Adss1, Adss2, Adtrp, Aebp1, Aebp2, Aen, Afap1, Afap1l2, Afdn, Aff1, Aff2, Aff4, Afg1l, Afg2a, Afg3l1, Afg3l2,
Afmid, Afp, Aftph, Aga, Agap1, Agap2, Agap3, Agbl1, Agbl2, Agbl3, Agbl4, Agbl5, Agfg1, Agfg2, Aggf1, Agk, Agl, Agmo, Ago1, Ago2, Ago3, Ago4, Agpat1, Agpat2, Agpat3,
Agpat4, Agpat5, Agps, Agr3, Agrn, Agrp, Agt, Agtpbp1, Agtr1a, Agtrap, Agxt2, Ahctf1, Ahcy, Ahcyl1, Ahcyl2, Ahdc1, Ahi1, Ahnak, Ahrr, Ahsa1, Ahsa2, Ahsg, AI182371, AI606181, AI854703,
AI987944, Aida, Aif1, Aif1l, Aifm1, Aifm2, Aifm3, Aig1, Aim2, Aimp1, Aimp2, Aip, Aipl1, Aire, Airim, Ajm1, Ajuba, Ak1, Ak2, Ak3, Ak4, Ak5, Ak6, Ak8, Ak9,
Akain1, Akap1, Akap10, Akap11, Akap12, Akap13, Akap17b, Akap5, Akap6, Akap7, Akap8, Akap8l, Akap9, Akip1, Akirin1, Akirin2, Akna, Aknad1, Akr1a1, Akr1b1, Akr1b10, Akr1b7, Akr1b8, Akr1c14, Akr1c18,
Akr1c19, Akr1c21, Akr1d1, Akr1e1, Akr7a5, Akt1, Akt1s1, Akt2, Akt3, Aktip, Alad, Alas1, Alas2, Alb, Alcam, Aldh16a1, Aldh18a1, Aldh1a1, Aldh1a2, Aldh1a3, Aldh1a7, Aldh1b1, Aldh1l1, Aldh1l2, Aldh2,
Aldh3a1, Aldh3a2, Aldh3b1, Aldh3b2, Aldh4a1, Aldh5a1, Aldh6a1, Aldh7a1, Aldh8a1, Aldh9a1, Aldoa, Aldoart1, Aldob, Aldoc, Alg1, Alg10, Alg11, Alg12, Alg13, Alg14, Alg2, Alg3, Alg5, Alg6, Alg8,
Alg9, Alkal2, Alkbh1, Alkbh2, Alkbh3, Alkbh4, Alkbh5, Alkbh6, Alkbh7, Alkbh8, Alms1, Alox12b, Alox12e, Alox15, Alox5, Alox5ap, Alox8, Aloxe3, Alpk1, Alpk2, Alpl, Als2, Als2cl, Alyref, Alyref2,
Amacr, Ambp, Ambra1, Amd1, Amdhd1, Amdhd2, Amer1, Amer2, Amer3, Amfr, Amh, Amhr2, Amigo1, Amigo2, Amigo3, Ammecr1, Ammecr1l, Amn1, Amot, Amotl1, Amotl2, Ampd2, Ampd3, Amt, Amtn,
Amy1, Amy2a1, Amz1, Amz2, Anapc1, Anapc10, Anapc11, Anapc13, Anapc15, Anapc16, Anapc2, Anapc4, Anapc5, Anapc7, Ang, Ang2, Angel1, Angel2, Angpt1, Angptl1, Angptl2, Angptl3, Angptl4, Angptl6, Angptl7,
Angptl8, Ank, Ank1, Ank2, Ank3, Ankar, Ankdd1b, Ankef1, Ankfy1, Ankhd1, Ankib1, Ankle1, Ankle2, Ankmy1, Ankmy2, Ankra2, Ankrd10, Ankrd11, Ankrd12, Ankrd13a, Ankrd13b, Ankrd13c, Ankrd13d, Ankrd16, Ankrd17,
Ankrd2, Ankrd22, Ankrd23, Ankrd24, Ankrd26, Ankrd27, Ankrd28, Ankrd29, Ankrd33, Ankrd33b, Ankrd34a, Ankrd34b, Ankrd35, Ankrd37, Ankrd39, Ankrd40, Ankrd40cl, Ankrd42, Ankrd44, Ankrd45, Ankrd46, Ankrd48, Ankrd50, Ankrd52, Ankrd53,
Ankrd54, Ankrd55, Ankrd6, Ankrd60, Ankrd61, Ankrd65, Ankrd68, Ankrd9, Anks1, Anks1b, Anks3, Anks4b, Anks6, Ankzf1, Anln, Ano1, Ano10, Ano2, Ano3, Ano4, Ano5, Ano6, Ano7, Ano8, Ano9,
Anp32a, Anp32b, Anp32e, Anpep, Antkmt, Antxr1, Antxr2, Antxrl, Anxa1, Anxa11, Anxa2, Anxa3, Anxa4, Anxa5, Anxa6, Anxa9, Aoah, Aoc1, Aoc1l3, Aoc3, Aopep, Aox1, Aox3, Aox4, Ap1ar,
Ap1b1, Ap1g1, Ap1g2, Ap1m1, Ap1m2, Ap1s1, Ap1s2, Ap1s3, Ap2a1, Ap2a2, Ap2b1, Ap2m1, Ap2s1, Ap3b1, Ap3b2, Ap3d1, Ap3m1, Ap3m2, Ap3s1, Ap3s2, Ap4b1, Ap4e1, Ap4m1, Ap4s1, Ap5b1,
Ap5m1, Ap5s1, Ap5z1, Apaf1, Apba1, Apba2, Apba3, Apbb1, Apbb1ip, Apbb2, Apbb3, Apc, Apc2, Apcdd1, Apcs, Apeh, Apela, Apex1, Apex2, Aph1a, Aph1b, Aph1c, Api5, Apip, Aplf,
Apln, Aplp2, Apmap, Apoa1, Apoa2, Apoa5, Apob, Apobec1, Apobec2, Apobec3, Apobr, Apoc3, Apod, Apoe, Apof, Apoh, Apol10b, Apol6, Apol7a, Apol7e, Apol9b, Apold1, Apon, Apoo, Apool,
App, Appbp2, Appl1, Appl2, Aprt, Aptx, Aqp1, Aqp11, Aqp3, Aqp7, Aqp8, Aqp9, Aqr, Ar, Araf, Arap1, Arap2, Arap3, Arb2a, Arc, Arcn1, Areg, Arel1, Arf1, Arf2,
Arf3, Arf4, Arf5, Arf6, Arfgap1, Arfgap2, Arfgap3, Arfgef1, Arfgef2, Arfgef3, Arfip1, Arfip2, Arfrp1, Arg1, Arg2, Arglu1, Arhgap1, Arhgap10, Arhgap11a, Arhgap12, Arhgap15, Arhgap17, Arhgap18, Arhgap19, Arhgap20,
Arhgap21, Arhgap22, Arhgap23, Arhgap24, Arhgap25, Arhgap26, Arhgap27, Arhgap28, Arhgap29, Arhgap30, Arhgap31, Arhgap32, Arhgap33, Arhgap35, Arhgap39, Arhgap4, Arhgap40, Arhgap42, Arhgap44, Arhgap45, Arhgap6, Arhgap8, Arhgap9, Arhgdia, Arhgdib,
Arhgdig, Arhgef1, Arhgef10, Arhgef10l, Arhgef11, Arhgef12, Arhgef15, Arhgef16, Arhgef17, Arhgef18, Arhgef19, Arhgef2, Arhgef25, Arhgef26, Arhgef28, Arhgef3, Arhgef37, Arhgef38, Arhgef39, Arhgef4, Arhgef40, Arhgef5, Arhgef6, Arhgef7, Arhgef9,
Arid1a, Arid1b, Arid2, Arid3a, Arid3b, Arid3c, Arid4a, Arid4b, Arid5a, Arid5b, Arih1, Arih2, Ark2c, Ark2n, Arl1, Arl10, Arl11, Arl13b, Arl14, Arl14ep, Arl15, Arl16, Arl2, Arl2bp, Arl3,
Arl4a, Arl4c, Arl4d, Arl5a, Arl5b, Arl5c, Arl6, Arl6ip1, Arl6ip4, Arl6ip5, Arl6ip6, Arl8a, Arl8b, Armc1, Armc10, Armc2, Armc3, Armc5, Armc6, Armc7, Armc8, Armc9, Armcx1, Armcx2, Armcx3,
Armcx4, Armcx5, Armcx6, Armh1, Armh3, Arnt, Arnt2, Arpc1a, Arpc1b, Arpc2, Arpc3, Arpc4, Arpc5, Arpc5l, Arpin, Arpp19, Arpp21, Arrb1, Arrb2, Arrdc1, Arrdc2, Arrdc3, Arrdc4, Arrdc5, Arsa,
Arsb, Arsg, Arsi, Arsk, Art2b, Art3, Art5, Artn, Arv1, Arvcf, Arx, As3mt, Asah1, Asap1, Asap2, Asap3, Asb1, Asb10, Asb11, Asb13, Asb14, Asb15, Asb2, Asb3, Asb4,
Asb6, Asb7, Asb8, Ascc1, Ascc2, Ascc3, Ascl1, Ascl4, Asf1a, Asf1b, Asgr1, Asgr2, Ash1l, Ash2l, Asic1, Asic2, Asic3, Asic4, Asl, Asns, Asnsd1, Aspa, Aspg, Asph, Asphd1,
Asphd2, Aspm, Aspn, Aspscr1, Asrgl1, Ass1, Aste1, Astl, Astn2, Asxl1, Asxl2, Atad1, Atad2, Atad2b, Atad3a, Atad5, Atat1, Atcay, Ate1, Atf1, Atf2, Atf3, Atf4, Atf5, Atf6,
Atf6b, Atf7, Atf7ip, Atf7ip2, Atg10, Atg101, Atg12, Atg13, Atg14, Atg16l1, Atg16l2, Atg2a, Atg2b, Atg3, Atg4a, Atg4b, Atg4c, Atg4d, Atg5, Atg7, Atg9a, Atg9b, Atic, Atl1, Atl2,
Atl3, Atm, Atmin, Atn1, Atoh1, Atoh7, Atoh8, Atosa, Atosb, Atox1, Atp10a, Atp10b, Atp10d, Atp11a, Atp11b, Atp11c, Atp12a, Atp13a1, Atp13a2, Atp13a3, Atp13a4, Atp13a5, Atp1a1, Atp1a2, Atp1b1,
Atp1b2, Atp1b3, Atp23, Atp2a1, Atp2a2, Atp2a3, Atp2b1, Atp2b2, Atp2b4, Atp2c1, Atp2c2, Atp4a, Atp4b, Atp5f1a, Atp5f1b, Atp5f1c, Atp5f1d, Atp5f1e, Atp5if1, Atp5mc1, Atp5mc2, Atp5mc3, Atp5me, Atp5mf, Atp5mg,
Atp5mj, Atp5mk, Atp5pb, Atp5pd, Atp5pf, Atp5po, Atp6ap1, Atp6ap1l, Atp6ap2, Atp6v0a1, Atp6v0a2, Atp6v0a4, Atp6v0b, Atp6v0c, Atp6v0d1, Atp6v0d2, Atp6v0e, Atp6v0e2, Atp6v1a, Atp6v1b1, Atp6v1b2, Atp6v1c1, Atp6v1c2, Atp6v1d, Atp6v1e1,
Atp6v1f, Atp6v1g1, Atp6v1g2, Atp6v1h, Atp7a, Atp7b, Atp8a1, Atp8a2, Atp8b1, Atp8b2, Atp8b3, Atp8b4, Atp8b5, Atp9a, Atp9b, Atpaf1, Atpaf2, Atpsckmt, Atr, Atraid, Atrip, Atrn, Atrnl1, Atrx, Atxn1,
Atxn10, Atxn1l, Atxn2, Atxn2l, Atxn3, Atxn7, Atxn7l1, Atxn7l2, Atxn7l3, Atxn7l3b, AU015836, AU018091, AU040320, AU041133, Auh, Aunip, Aup1, Aurka, Aurkaip1, Aurkb, Auts2, Aven, Avil, Avl9, Avpi1,
Avpr1a, Avpr2, AW146154, AW551984, AW554918, Axdnd1, Axin1, Axin2, Axl, AY074887, AY358078, AY761185, Azgp1, Azi2, Azin1, Azin2, B230104I21Rik, B230217C12Rik, B230307C23Rik, B2m, B3galnt1, B3galnt2, B3galt1, B3galt2, B3galt4,
B3galt5, B3galt6, B3gat2, B3gat3, B3glct, B3gnt2, B3gnt3, B3gnt4, B3gnt5, B3gnt7, B3gnt8, B3gnt9, B430218F22Rik, B430305J03Rik, B4galnt1, B4galnt2, B4galnt3, B4galnt4, B4galt1, B4galt2, B4galt3, B4galt4, B4galt5, B4galt6, B4galt7,
B4gat1, B930094E09Rik, B9d1, B9d2, Baalc, Baat, Babam1, Babam2, Bacc1, Bace1, Bach1, Bach2, Bad, Bag1, Bag2, Bag3, Bag4, Bag5, Bag6, Bahcc1, Bahd1, Baiap2, Baiap2l1, Baiap2l2, Baiap3,
Bak1, Bambi, Banf1, Bank1, Banp, Bap1, Bard1, Barhl1, Barx2, Basp1, Batf, Batf2, Batf3, Bax, Baz1a, Baz1b, Baz2a, Baz2b, BB014433, Bbc3, Bbip1, Bbof1, Bbox1, Bbs1, Bbs10,
Bbs12, Bbs2, Bbs4, Bbs5, Bbs7, Bbs9, Bbx, BC016579, BC024139, BC024978, BC025920, BC029722, BC034090, BC035044, BC035947, BC048562, BC049762, BC051019, BC053393, BC106179, BC147527, Bcam, Bcan, Bcap29, Bcap31,
Bcar1, Bcar3, Bcas1, Bcas2, Bcas3, Bcat1, Bcat2, Bccip, Bcdin3d, Bche, Bckdha, Bckdhb, Bckdk, Bcl10, Bcl11a, Bcl11b, Bcl2, Bcl2a1a, Bcl2a1b, Bcl2a1c, Bcl2a1d, Bcl2l1, Bcl2l11, Bcl2l12, Bcl2l13,
Bcl2l14, Bcl2l15, Bcl2l2, Bcl3, Bcl6, Bcl6b, Bcl7a, Bcl7b, Bcl7c, Bcl9, Bcl9l, Bclaf1, Bclaf3, Bco1, Bco2, Bcor, Bcorl1, Bcr, Bcs1l, Bdh1, Bdh2, Bdnf, Bdp1, Becn1, Begain,
Bend3, Bend4, Bend5, Bend6, Bend7, Best1, Bet1, Bet1l, Bfar, Bfsp1, Bfsp2, Bglap2, Bglap3, Bgn, Bhlha15, Bhlha9, Bhlhb9, Bhlhe40, Bhlhe41, Bhmt2, Bicd1, Bicd2, Bicdl1, Bicdl2, Bicral,
Bid, Bik, Bin1, Bin2, Bin3, Birc2, Birc3, Birc5, Birc6, Bivm, Blcap, Blm, Blmh, Blnk, Bloc1s1, Bloc1s2, Bloc1s3, Bloc1s4, Bloc1s5, Bloc1s6, Bltp1, Bltp3a, Bltp3b, Blvra, Blvrb,
Blzf1, Bmal1, Bmal2, Bmf, Bmi1, Bmp1, Bmp15, Bmp2k, Bmp5, Bmp6, Bmp7, Bmp8a, Bmp8b, Bmper, Bmpr1a, Bmpr1b, Bmpr2, Bms1, Bmx, Bmyc, Bnc2, Bnip1, Bnip2, Bnip3, Bnip3l,
Bnip5, Bnipl, Boc, Bod1, Bod1l, Bok, Bola1, Bola2, Bola3, Boll, Bop1, Bora, Borcs5, Borcs6, Borcs7, Borcs8, Bpgm, Bphl, Bpi, Bpifa1, Bpifa2, Bpifa3, Bpifb1, Bpifb4, Bpifb5,
Bpifb9b, Bpifc, Bpnt1, Bpnt2, Bptf, Braf, Brap, Brat1, Brca1, Brca2, Brcc3, Brd1, Brd10, Brd2, Brd3, Brd4, Brd7, Brd8, Brd8dc, Brd9, Brdt, Brf1, Brf2, Bri3, Bri3bp,
Brinp2, Brinp3, Brip1, Brix1, Brk1, Brme1, Brms1, Brms1l, Brox, Brpf1, Brpf3, Brsk1, Brsk2, Brwd1, Brwd3, Bscl2, Bsdc1, Bsg, Bsn, Bsnd, Bspry, Bst1, Bst2, Bsx, Btaf1,
Btbd1, Btbd10, Btbd16, Btbd18, Btbd19, Btbd2, Btbd3, Btbd6, Btbd7, Btbd8, Btbd9, Btc, Btd, Btf3, Btf3l4, Btg1, Btg2, Btg3, Btla, Btn1a1, Btn2a2, Btnl10, Btnl6, Btrc, Bub1,
Bub1b, Bub3, Bud13, Bud23, Bud31, Bysl, Bzw1, Bzw2, C030005K15Rik, C130050O18Rik, C1d, C1galt1, C1galt1c1, C1qa, C1qb, C1qbp, C1qc, C1ql1, C1ql3, C1ql4, C1qtnf1, C1qtnf12, C1qtnf2, C1qtnf3, C1qtnf5,
C1qtnf6, C1ra, C1rb, C1rl, C1s1, C2, C2cd2, C2cd2l, C2cd3, C2cd4a, C2cd4b, C2cd4c, C2cd4d, C2cd5, C3, C3ar1, C4b, C5ar1, C5ar2, C730034F03Rik, C87977, C8b, C8g, C9, Ca1,
Ca11, Ca12, Ca13, Ca14, Ca15, Ca2, Ca3, Ca4, Ca5a, Ca5b, Ca6, Ca7, Ca8, Ca9, Caap1, Cab39, Cab39l, Cabcoco1, Cabin1, Cables1, Cables2, Cabp1, Cabp2, Cabyr, Cacfd1,
Cachd1, Cacna1a, Cacna1b, Cacna1c, Cacna1d, Cacna1e, Cacna1g, Cacna1h, Cacna1i, Cacna1s, Cacna2d2, Cacna2d4, Cacnb1, Cacnb2, Cacnb3, Cacnb4, Cacng1, Cacng2, Cacng3, Cacng4, Cacng7, Cactin, Cacul1, Cacybp, Cad,
Cadm1, Cadm4, Cadps2, Cage1, Calb2, Calca, Calcb, Calcoco1, Calcoco2, Calcrl, Cald1, Calhm1, Calhm2, Calhm3, Calhm5, Calhm6, Calm1, Calm2, Calm3, Calml3, Calml4, Caln1, Calr, Calr3, Calr4,
Calu, Caly, Camk1, Camk1d, Camk2a, Camk2b, Camk2d, Camk2g, Camk2n1, Camk2n2, Camk4, Camkk1, Camkk2, Camkmt, Camkv, Caml, Camp, Camsap1, Camsap2, Camta1, Camta2, Cand1, Cand2, Cant1, Canx,
Cap1, Cap2, Capn1, Capn10, Capn12, Capn15, Capn2, Capn3, Capn5, Capn7, Capn8, Capn9, Capns1, Caprin1, Caprin2, Capsl, Capstert, Capza1, Capza2, Capzb, Card10, Card11, Card14, Card19, Card6,
Card9, Carf, Carhsp1, Carinh, Carm1, Carmil1, Carmil3, Carnmt1, Carns1, Cars1, Cars2, Cartpt, Casc3, Casd1, Cask, Caskin1, Caskin2, Casp1, Casp12, Casp14, Casp16, Casp2, Casp3, Casp4, Casp6,
Casp7, Casp8, Casp8ap2, Casp9, Casq1, Casq2, Casr, Cass4, Cast, Castor1, Castor2, Casz1, Cat, Catip, Catsper1, Catsper2, Catsper4, Catsperd, Catspere2, Catsperg1, Catsperz, Cav1, Cav2, Cavin1, Cavin3,
Cavin4, Cbarp, Cbfa2t2, Cbfa2t3, Cbfb, Cbl, Cblb, Cblc, Cbll1, Cbln1, Cbln2, Cbln3, Cbr1, Cbr2, Cbr3, Cbr4, Cbs, Cbx1, Cbx2, Cbx4, Cbx5, Cbx6, Cbx7, Cbx8, Cby1,
Cby2, Cby3, Cc2d1a, Cc2d1b, Cc2d2a, Ccar1, Ccar2, Ccbe1, Ccdc102a, Ccdc107, Ccdc110, Ccdc112, Ccdc116, Ccdc117, Ccdc12, Ccdc120, Ccdc121, Ccdc122, Ccdc124, Ccdc125, Ccdc126, Ccdc127, Ccdc13, Ccdc134, Ccdc136,
Ccdc137, Ccdc138, Ccdc14, Ccdc141, Ccdc146, Ccdc148, Ccdc149, Ccdc15, Ccdc150, Ccdc154, Ccdc157, Ccdc158, Ccdc159, Ccdc162, Ccdc163, Ccdc167, Ccdc17, Ccdc170, Ccdc171, Ccdc174, Ccdc175, Ccdc177, Ccdc178, Ccdc18, Ccdc180,
Ccdc181, Ccdc184, Ccdc186, Ccdc187, Ccdc190, Ccdc191, Ccdc192, Ccdc22, Ccdc24, Ccdc25, Ccdc28a, Ccdc28b, Ccdc30, Ccdc32, Ccdc33, Ccdc34, Ccdc38, Ccdc39, Ccdc40, Ccdc42, Ccdc43, Ccdc47, Ccdc50, Ccdc51, Ccdc54,
Ccdc57, Ccdc59, Ccdc6, Ccdc60, Ccdc61, Ccdc62, Ccdc63, Ccdc66, Ccdc68, Ccdc69, Ccdc71, Ccdc71l, Ccdc73, Ccdc74a, Ccdc77, Ccdc78, Ccdc7a, Ccdc80, Ccdc82, Ccdc83, Ccdc85a, Ccdc85b, Ccdc85c, Ccdc86, Ccdc87,
Ccdc88a, Ccdc88b, Ccdc88c, Ccdc89, Ccdc9, Ccdc90b, Ccdc91, Ccdc92, Ccdc92b, Ccdc93, Ccdc97, Ccdc9b, Cchcr1, Ccin, Cck, Cckar, Ccl1, Ccl11, Ccl12, Ccl2, Ccl20, Ccl22, Ccl24, Ccl25, Ccl26,
Ccl27a, Ccl28, Ccl3, Ccl4, Ccl5, Ccl6, Ccl7, Ccl8, Ccl9, Ccm2, Ccm2l, Ccn1, Ccn2, Ccn4, Ccn5, Ccna1, Ccna2, Ccnb1, Ccnb2, Ccnc, Ccnd1, Ccnd2, Ccnd3, Ccndbp1, Ccne1,
Ccne2, Ccnf, Ccng1, Ccng2, Ccnh, Ccni, Ccnj, Ccnk, Ccnl1, Ccnl2, Ccno, Ccnq, Ccnt1, Ccnt2, Ccny, Ccnyl1, Ccp110, Ccpg1, Ccr1, Ccr10, Ccr1l1, Ccr2, Ccr4, Ccr5, Ccr6,
Ccr7, Ccr8, Ccr9, Ccrl2, Ccs, Ccsap, Ccser1, Ccser2, Cct2, Cct3, Cct4, Cct5, Cct6b, Cct7, Cct8, Ccz1, Cd101, Cd109, Cd14, Cd151, Cd160, Cd164, Cd164l2, Cd180, Cd19,
Cd1d1, Cd2, Cd200, Cd200l1, Cd200r1, Cd200r3, Cd200r4, Cd207, Cd209a, Cd209d, Cd22, Cd226, Cd244a, Cd247, Cd24a, Cd27, Cd274, Cd276, Cd28, Cd2ap, Cd2bp2, Cd300a, Cd300c, Cd300c2, Cd300lb,
Cd300ld, Cd300ld3, Cd300lf, Cd300lg, Cd302, Cd320, Cd33, Cd34, Cd36, Cd37, Cd38, Cd3d, Cd3e, Cd3g, Cd4, Cd40, Cd40lg, Cd44, Cd46, Cd47, Cd48, Cd5, Cd52, Cd53, Cd55,
Cd59a, Cd59b, Cd6, Cd63, Cd68, Cd69, Cd7, Cd70, Cd72, Cd74, Cd79b, Cd80, Cd81, Cd82, Cd83, Cd84, Cd86, Cd8a, Cd8b1, Cd9, Cd93, Cd96, Cd99l2, Cda, Cdadc1,
Cdan1, Cdc123, Cdc14a, Cdc14b, Cdc16, Cdc20, Cdc20b, Cdc23, Cdc25a, Cdc25b, Cdc25c, Cdc26, Cdc27, Cdc34, Cdc37, Cdc37l1, Cdc40, Cdc42, Cdc42bpa, Cdc42bpb, Cdc42bpg, Cdc42ep1, Cdc42ep2, Cdc42ep3, Cdc42ep4,
Cdc42se1, Cdc42se2, Cdc45, Cdc50a, Cdc50b, Cdc5l, Cdc6, Cdc7, Cdc73, Cdca2, Cdca3, Cdca4, Cdca5, Cdca7, Cdca7l, Cdca8, Cdcp1, Cdcp2, Cdh1, Cdh10, Cdh11, Cdh12, Cdh13, Cdh16, Cdh17,
Cdh18, Cdh2, Cdh20, Cdh22, Cdh23, Cdh24, Cdh3, Cdh4, Cdh6, Cdh7, Cdh9, Cdhr18, Cdhr2, Cdhr3, Cdhr4, Cdhr5, Cdin1, Cdip1, Cdipt, Cdiptos, Cdk1, Cdk10, Cdk11b, Cdk12, Cdk13,
Cdk14, Cdk15, Cdk16, Cdk17, Cdk18, Cdk19, Cdk2, Cdk20, Cdk2ap1, Cdk2ap2, Cdk4, Cdk5, Cdk5r1, Cdk5r2, Cdk5rap1, Cdk5rap2, Cdk5rap3, Cdk6, Cdk7, Cdk8, Cdk9, Cdkal1, Cdkl1, Cdkl2, Cdkl3,
Cdkl4, Cdkl5, Cdkn1a, Cdkn1b, Cdkn2a, Cdkn2aip, Cdkn2b, Cdkn2c, Cdkn2d, Cdkn3, Cdnf, Cdo1, Cdon, Cdpf1, Cdr2, Cdr2l, Cds1, Cds2, Cdt1, Cdv3, Cdx1, Cdx2, Cdyl, Cdyl2, Ceacam1,
Ceacam10, Ceacam13, Ceacam2, Ceacam20, Ceacam9, Cebpa, Cebpb, Cebpd, Cebpg, Cebpz, Cebpzos, Cecr2, Cel, Cela1, Cela2a, Cela3a, Celf1, Celf2, Celf3, Celf4, Celf5, Celf6, Celsr1, Celsr2, Celsr3,
Cemip, Cemip2, Cenatac, Cend1, Cenpa, Cenpb, Cenpc1, Cenpe, Cenpf, Cenph, Cenpi, Cenpk, Cenpl, Cenpm, Cenpn, Cenpo, Cenpp, Cenpq, Cenps, Cenpt, Cenpu, Cenpv, Cenpw, Cenpx, Cep104,
Cep112, Cep120, Cep126, Cep128, Cep131, Cep135, Cep152, Cep162, Cep164, Cep170, Cep170b, Cep19, Cep192, Cep20, Cep250, Cep290, Cep295, Cep295nl, Cep350, Cep41, Cep44, Cep55, Cep57, Cep57l1, Cep63,
Cep68, Cep70, Cep72, Cep76, Cep78, Cep83, Cep85, Cep85l, Cep89, Cep95, Cep97, Cept1, Cercam, Cerk, Cerkl, Cers1, Cers2, Cers4, Cers5, Cers6, Cert1, Ces1d, Ces1f, Ces2c, Ces2e,
Ces2h, Ces3b, Cetn1, Cetn2, Cetn3, Cetn4, Cfap100, Cfap119, Cfap126, Cfap144, Cfap157, Cfap161, Cfap184, Cfap20, Cfap20dc, Cfap210, Cfap251, Cfap263, Cfap298, Cfap299, Cfap300, Cfap36, Cfap410, Cfap44, Cfap45,
Cfap46, Cfap52, Cfap53, Cfap54, Cfap57, Cfap58, Cfap61, Cfap65, Cfap69, Cfap74, Cfap77, Cfap97, Cfap97d1, Cfap97d2, Cfb, Cfd, Cfdp1, Cfh, Cfhr1, Cfhr2, Cfhr4, Cfi, Cfl1, Cfl2, Cflar,
Cfp, Cgas, Cggbp1, Cgn, Cgnl1, Cgref1, Cgrrf1, Ch25h, Chac1, Chac2, Chad, Chadl, Chaf1a, Chaf1b, Champ1, Chchd1, Chchd10, Chchd2, Chchd2l2, Chchd3, Chchd4, Chchd5, Chchd6, Chchd7, Chd1,
Chd1l, Chd2, Chd3, Chd4, Chd5, Chd6, Chd7, Chd8, Chd9, Chdh, Chek1, Chek2, Cherp, Chfr, Chga, Chi3l1, Chic1, Chic2, Chid1, Chil3, Chil4, Chil5, Chit1, Chka, Chkb,
Chm, Chmp1a, Chmp1b2, Chmp2a, Chmp2b, Chmp3, Chmp4b, Chmp4c, Chmp5, Chmp6, Chmp7, Chn1, Chn2, Chodl, Chordc1, Chp1, Chp2, Chpf, Chpf2, Chpt1, Chrac1, Chrdl2, Chrm2, Chrm3, Chrm5,
Chrna1, Chrna10, Chrna4, Chrna5, Chrna9, Chrnb1, Chrnb2, Chrnb4, Chrnd, Chrne, Chrng, Chst1, Chst10, Chst11, Chst12, Chst13, Chst14, Chst15, Chst2, Chst3, Chst7, Chst8, Chst9, Chsy1, Chsy3,
Chtf18, Chtf8, Chtop, Chuk, Churc1, Ciao1, Ciao2a, Ciao2b, Ciao3, Ciapin1, Ciart, Cib1, Cib2, Cib3, Cib4, Cibar1, Cibar2, Cic, Cidea, Cideb, Cidec, Ciita, Cilk1, Cilp, Cilp2,
Cimap1b, Cimap1c, Cimap1d, Cimap2, Cimap3, Cimip2a, Cimip2c, Cimip3, Cimip4, Cimip5, Cinp, Cip2a, Cipc, Cirbp, Cirsr, Cisd1, Cisd2, Cisd3, Cish, Cit, Cited1, Cited2, Cited4, Ciz1, Ckap2,
Ckap2l, Ckap4, Ckap5, Ckb, Cklf, Ckmt1, Cks1b, Cks1brt, Cks2, Clasp1, Clasp2, Clasrp, Clba1, Clca1, Clca2, Clca3a1, Clca3a2, Clca4b, Clcc1, Clcf1, Clcn1, Clcn2, Clcn3, Clcn4, Clcn5,
Clcn6, Clcn7, Clcnkb, Cldn1, Cldn10, Cldn11, Cldn12, Cldn13, Cldn14, Cldn19, Cldn23, Cldn3, Cldn34c1, Cldn4, Cldn5, Cldn7, Cldn8, Cldn9, Cldnd1, Clec10a, Clec11a, Clec12a, Clec12b, Clec16a, Clec18a,
Clec2d, Clec2e, Clec2g, Clec2h, Clec2i, Clec2l, Clec4a1, Clec4a2, Clec4a3, Clec4a4, Clec4b2, Clec4d, Clec4e, Clec4g, Clec7a, Clgn, Clhc1, Clic1, Clic3, Clic4, Clic5, Clint1, Clip1, Clip2, Clip3,
Clk1, Clk2, Clk3, Clk4, Clmn, Cln3, Cln5, Cln6, Cln8, Clnk, Clns1a, Clock, Clp1, Clpb, Clpp, Clptm1, Clptm1l, Clpx, Clrn3, Clspn, Clstn1, Clstn2, Clstn3, Clta, Cltb,
Cltc, Clu, Cluh, Clvs1, Clybl, Cma1, Cmah, Cmas, Cmbl, Cmc1, Cmc2, Cmc4, Cmip, Cmklr1, Cmpk1, Cmpk2, Cmss1, Cmtm1, Cmtm2a, Cmtm3, Cmtm4, Cmtm6, Cmtm7, Cmtm8, Cmtr1,
Cmtr2, Cmya5, CN725425, Cnbd2, Cnbp, Cndp2, Cnep1r1, Cnga1, Cnga3, Cnga4, Cngb1, Cnih1, Cnih2, Cnih3, Cnih4, Cnksr1, Cnksr2, Cnksr3, Cnmd, Cnn2, Cnn3, Cnnm1, Cnnm2, Cnnm3, Cnnm4,
Cnot1, Cnot10, Cnot11, Cnot12, Cnot2, Cnot3, Cnot4, Cnot6, Cnot6l, Cnot7, Cnot8, Cnot9, Cnp, Cnppd1, Cnpy1, Cnpy2, Cnpy3, Cnpy4, Cnr1, Cnr2, Cnrip1, Cnst, Cntd1, Cntfr, Cntln,
Cntn1, Cntn2, Cntn4, Cntn5, Cntnap1, Cntnap2, Cntrl, Cntrob, Coa3, Coa4, Coa5, Coa6, Coa7, Coa8, Coasy, Cobl, Cobll1, Coch, Cog1, Cog2, Cog3, Cog4, Cog5, Cog6, Cog7,
Cog8, Coil, Col11a1, Col11a2, Col12a1, Col13a1, Col14a1, Col15a1, Col16a1, Col18a1, Col19a1, Col1a1, Col1a2, Col20a1, Col22a1, Col23a1, Col24a1, Col25a1, Col26a1, Col27a1, Col28a1, Col2a1, Col3a1, Col4a1, Col4a2,
Col4a3, Col4a4, Col4a5, Col4a6, Col5a1, Col6a2, Col6a4, Col6a5, Col7a1, Col8a1, Col8a2, Col9a1, Col9a2, Col9a3, Colgalt1, Colgalt2, Commd1, Commd10, Commd1b, Commd2, Commd3, Commd4, Commd5, Commd6, Commd7,
Commd8, Commd9, Comp, Comt, Comtd1, Cop1, Copa, Copb1, Copb2, Cope, Copg1, Copg2, Coprs, Cops2, Cops3, Cops4, Cops5, Cops6, Cops7a, Cops7b, Cops8, Cops9, Copz1, Copz2, Coq10a,
Coq10b, Coq2, Coq3, Coq4, Coq5, Coq6, Coq7, Coq8a, Coq8b, Coq9, Corin, Coro1a, Coro1b, Coro1c, Coro2a, Coro2b, Coro6, Coro7, Cort, Cotl1, Cox10, Cox11, Cox14, Cox15, Cox16,
Cox17, Cox18, Cox19, Cox20, Cox4i1, Cox4i2, Cox5a, Cox5b, Cox5b-ps, Cox6a1, Cox6b1, Cox6b2, Cox6c, Cox7a1, Cox7a2, Cox7a2l, Cox7b, Cox7c, Cox8a, Cox8b, Cox8c, Coxfa4, Coxfa4l3, Cp, Cpa1,
Cpa2, Cpa4, Cpa5, Cpa6, Cpap, Cpd, Cpe, Cpeb1, Cpeb2, Cpeb3, Cpeb4, Cped1, Cplane1, Cplane2, Cplx1, Cplx2, Cplx3, Cpm, Cpn2, Cpne1, Cpne2, Cpne3, Cpne5, Cpne6, Cpne7,
Cpne8, Cpne9, Cpox, Cpped1, Cpq, Cpsf1, Cpsf2, Cpsf3, Cpsf4, Cpsf4l, Cpsf6, Cpsf7, Cpt1a, Cpt1b, Cpt1c, Cpt2, Cptp, Cpvl, Cpxm1, Cr1l, Cr2, Crabp1, Crabp2, Cracd, Cracdl,
Cracr2a, Cracr2b, Cradd, Cramp1, Crat, Crb1, Crb3, Crbn, Crcp, Crct1, Creb1, Creb3, Creb3l1, Creb3l2, Creb3l3, Creb3l4, Creb5, Crebl2, Crebrf, Crebzf, Creg1, Creg2, Creld1, Creld2, Crem,
Crh, Crhbp, Crhr1, Crhr2, Crim1, Crip1, Crip2, Crip3, Cript, Cripto, Crispld2, Crk, Crkl, Crlf1, Crlf2, Crlf3, Crls1, Crmp1, Crnkl1, Crocc, Crot, Crp, Crppa, Crtam, Crtap,
Crtc1, Crtc2, Crtc3, Crxos, Cry1, Cry2, Cryaa, Cryab, Cryba1, Cryba2, Cryba4, Crybb2, Crybb3, Crybg1, Crybg2, Crybg3, Crygn, Crygs, Cryl1, Cryz, Cryzl1, Cryzl2, Cs, Csad, Csdc2,
Csde1, Cse1l, Csf1, Csf1r, Csf2, Csf2rb, Csf2rb2, Csf3, Csf3r, Csgalnact1, Csgalnact2, Csk, Csmd2, Csmd3, Csn1s1, Csn1s2a, Csn1s2b, Csn2, Csn3, Csnk1a1, Csnk1d, Csnk1e, Csnk1g1, Csnk1g2, Csnk1g3
